Skeletal Muscle Reperfusion Injury
Rattus norvegicus, Rat Genome Database disease ontology annotations

Adverse functional, metabolic, or structural changes in ischemic tissues resulting from the restoration of blood flow to skeletal muscle, including swelling; hemorrhage; necrosis; and damage from free radicals.

Identifier: DOID:9004347
Parent terms: is a muscular disease; is a Reperfusion Injury
Evidence codes: IEP expression pattern; IMP mutant phenotype; ISO sequence orthology

Genes annotated directly (3):
- Elane (elastase, neutrophil expressed): IMP PMID:7858993
- Itgam (integrin subunit alpha M): treatment, IEP PMID:19105227; IEP PMID:26315464
- Serping1 (serpin family G member 1): treatment, ISO PMID:24585935; ISO PMID:29395422
